presynaptic membrane
Drosophila melanogaster, Gene Ontology annotations

A specialized area of membrane of the axon terminal that faces the plasma membrane of the neuron or muscle fiber with which the axon terminal establishes a synaptic junction; many synaptic junctions exhibit structural presynaptic characteristics, such as conical, electron-dense internal protrusions, that distinguish it from the remainder of the axon plasma membrane.

Identifier: GO:0042734
Synonyms: pre-synaptic membrane; presynaptic plasma membrane
Parent terms: is a synaptic membrane; part of presynapse
Child terms with annotated genes: presynaptic periactive zone (5); presynaptic active zone membrane (2); presynaptic endocytic zone membrane (2); extrinsic component of presynaptic membrane (2)
Aspect: cellular component
Evidence codes: EXP inferred from experiment; IBA biological aspect of ancestor; IDA direct assay; IEA electronic annotation; IGI genetic interaction; IMP mutant phenotype; ISS sequence or structural similarity

Genes annotated directly (30):
- Ank2 (Ankyrin 2): located in, IDA PMID:18439405; IDA PMID:18439406
- brp (bruchpilot): located in, IDA PMID:18070911
- Dap160 (Dynamin associated protein 160): colocalizes with, IDA PMID:15260957
- dlg1 (discs large 1): colocalizes with, IDA PMID:11937021
- Exn (Ephexin): colocalizes with, IDA PMID:19249276
- Fas2 (Fasciclin 2): located in, IMP PMID:18070911
- fusl (fuseless): is active in, IBA | located in, IDA PMID:18385325
- fwe (flower): located in, EXP PMID:28414717; EXP PMID:33300871; IEA
- gukh (GUK-holder): colocalizes with, IDA PMID:11937021
- Hip14 (Huntingtin-interacting protein 14): located in, EXP PMID:18032660; EXP PMID:18158335; IEA
- KaiR1D (Kainate-type ionotropic glutamate receptor subunit 1D): located in, IMP PMID:32973097
- kirre (kin of irre): is active in, IGI with side-IV PMID:38381608
- l(2)gl (lethal (2) giant larvae): located in, IDA PMID:23444371
- Lapsyn (Leucine-rich repeat activity-regulated protein at synapses): colocalizes with, IDA PMID:21422168
- lqf (liquid facets): located in, IDA PMID:18796008
- Lrp4 (LDL receptor related protein 4): located in, EXP PMID:28606304; EXP PMID:38738619; IEA
- mys (myospheroid): located in, IMP PMID:28219985
- Nrx-1 (Neurexin 1): located in, EXP PMID:17785181; EXP PMID:20559439; EXP PMID:22864612; IDA PMID:27838296; 1 more
- nwk (nervous wreck): located in, EXP PMID:26567222; IEA
- Rab3-GAP (Rab3 GTPase activating protein): is active in, IBA | located in, IDA PMID:21338884; IEA
- SH3PX1 (SH3 and PX domain containing 1): located in, IDA PMID:26567222
- side-IV (sidestep IV): is active in, IDA PMID:38381608
- side-VII (sidestep VII): is active in, IDA PMID:38381608
- Sol1 (Sol1): located in, IMP PMID:32973097
- spartin (spartin): located in, IDA PMID:23439121; IEA
- Ten-a (Tenascin accessory): located in, IDA PMID:22426000; IEA
- unc-13 (unc-13): is active in, IBA | located in, ISS
- Vap33 (VAMP-associated protein 33kDa): is active in, IDA (part of neuromuscular junction) PMID:12160747; IDA (part of cholinergic synapse) PMID:12160747
- VhaAC45RP (VhaAC45-related protein): located in, IDA PMID:34620624
- wls (wntless): is active in, IDA (part of neuromuscular junction) PMID:19837038 | located in, EXP PMID:16678096; EXP PMID:18160348; EXP PMID:18193032; EXP PMID:18193037; 2 more

Genes annotated directly: is active in, IBA (5):
Shawl Rim Shaw Fife DAT

Genes annotated directly: located in, IEA (4):
cac CG11155 Ktl twit

Further genes annotated to more specific terms (4):
- CG8176 (uncharacterized protein)
- Eps-15 (Epidermal growth factor receptor pathway substrate clone 15)
- LanA (Laminin A)
- lap (like-AP180)
